GO term: endothelial tube morphogenesis
Species: Mus musculus
Database: Gene Ontology annotations
Description: The process in which the anatomical structures of a tube are generated and organized from an endothelium. Endothelium refers to the layer of cells lining blood vessels, lymphatics, the heart, and serous cavities, and is derived from bone marrow or mesoderm. Corneal endothelium is a special case, derived from neural crest cells.
Identifier: GO:0061154
Parent terms: is a morphogenesis of an endothelium; is a epithelial tube morphogenesis
Child terms with annotated genes: blood vessel lumenization (2); endothelial tube lumen extension (2); endothelial tube formation (3)
Aspect: biological process
Evidence codes: IEA electronic annotation; ISO sequence orthology; ISS sequence or structural similarity

Genes annotated directly (8):
- Acvrl1 (activin A receptor, type II-like 1): involved in, IEA; ISO
- Bsg (basigin): involved in, ISO; ISS
- Rhob (ras homolog family member B): involved in, IEA; ISO
- Ccm2 (cerebral cavernous malformation 2): acts upstream of or within, ISO PMID:19151727
- Kdr (kinase insert domain protein receptor): involved in, ISO
- Cxcr4 (C-X-C motif chemokine receptor 4): involved in, ISO
- Ctnnb1 (catenin beta 1): involved in, ISS; IEA; ISO
- Csnk2b (casein kinase 2, beta polypeptide): involved in, IEA; ISO

Further genes annotated to more specific terms (7):
Dll4, Ehf, Nos3, Rbpj, Rhoa, Spry1, Stard13
